Organism: Mus musculus
Source: miEAA, GO Annotations indirect mature

microRNAs (43):
mmu-miR-1187, mmu-miR-133a-3p, mmu-miR-146a-5p, mmu-miR-15a-5p, mmu-miR-185-5p, mmu-miR-18a-5p, mmu-miR-1941-5p, mmu-miR-1a-3p, mmu-miR-27a-3p, mmu-miR-27b-3p, mmu-miR-29a-3p, mmu-miR-29b-3p, mmu-miR-3065-5p, mmu-miR-3069-3p, mmu-miR-3090-5p, mmu-miR-3095-3p, mmu-miR-3102-3p, mmu-miR-324-3p, mmu-miR-329-3p, mmu-miR-346-3p, mmu-miR-3473a, mmu-miR-34a-5p, mmu-miR-362-3p, mmu-miR-362-5p, mmu-miR-377-3p,
mmu-miR-378a-3p, mmu-miR-448-3p, mmu-miR-466a-5p, mmu-miR-466e-5p, mmu-miR-466f-3p, mmu-miR-466h-5p, mmu-miR-466i-3p, mmu-miR-466j, mmu-miR-466m-5p, mmu-miR-466n-5p, mmu-miR-466p-5p, mmu-miR-467f, mmu-miR-494-3p, mmu-miR-669f-3p, mmu-miR-669i, mmu-miR-669j, mmu-miR-669m-5p, mmu-miR-882

microRNA set: negative regulation of neuroinflammatory response (GO:0150079)
